Organism: Mus musculus
Source: miEAA, miRTarBase mature

microRNAs (5):
mmu-miR-344d-3p mmu-miR-344e-3p mmu-miR-361-5p mmu-miR-410-3p mmu-miR-677-5p

microRNA set: Nol7
